# pteridine-containing compound biosynthetic process (GO:0042559)

Organism: Danio rerio
Source: FishEnrichr library GO Biological Process 2018
Set type: genes annotated to a Gene Ontology biological process

Genes (11):
atp5if1a, atp5if1b, gch1, gch2, mthfs, qdpra, qdprb.1, qdprb.2, qdprb.4, spra, sprb
